ZBTB7B
Homo sapiens, miEAA, miRTarBase mature

microRNAs (77):
hsa-miR-5587-3p, hsa-miR-4650-5p, hsa-miR-130b-3p, hsa-miR-3196, hsa-miR-4290, hsa-miR-885-3p, hsa-miR-3936, hsa-miR-1226-3p, hsa-miR-4281, hsa-miR-19a-3p, hsa-miR-548x-5p, hsa-miR-4671-3p, hsa-miR-6797-5p, hsa-miR-937-5p, hsa-miR-6820-5p, hsa-miR-6871-3p, hsa-miR-18a-3p, hsa-miR-3180-3p, hsa-miR-4476, hsa-miR-6825-5p, hsa-miR-3666, hsa-miR-6133, hsa-miR-8072, hsa-miR-6777-5p, hsa-miR-6785-5p,
hsa-miR-130a-3p, hsa-miR-335-5p, hsa-miR-500b-3p, hsa-miR-6889-5p, hsa-miR-301b-3p, hsa-miR-3960, hsa-miR-6883-5p, hsa-miR-6090, hsa-miR-548aj-5p, hsa-miR-6129, hsa-miR-106b-5p, hsa-miR-3714, hsa-miR-548f-5p, hsa-miR-6798-5p, hsa-miR-1910-3p, hsa-miR-3065-3p, hsa-miR-4632-3p, hsa-miR-6130, hsa-miR-4530, hsa-miR-3173-5p, hsa-miR-4708-3p, hsa-miR-4295, hsa-miR-3202, hsa-miR-6783-5p, hsa-miR-6799-3p,
hsa-miR-301a-3p, hsa-miR-6755-5p, hsa-miR-149-3p, hsa-miR-548aw, hsa-miR-338-3p, hsa-miR-4728-5p, hsa-miR-1249-5p, hsa-miR-1468-3p, hsa-miR-4510, hsa-miR-3179, hsa-miR-6127, hsa-miR-7108-3p, hsa-miR-1972, hsa-miR-615-5p, hsa-miR-6511a-5p, hsa-miR-19b-3p, hsa-miR-4467, hsa-miR-6752-3p, hsa-miR-6816-5p, hsa-miR-548g-5p, hsa-miR-6876-5p, hsa-miR-3180, hsa-miR-2276-5p, hsa-miR-454-3p, hsa-miR-6770-3p,
hsa-miR-5702, hsa-miR-4707-3p
